Organism: Mus musculus
Source: Rat Genome Database disease ontology annotations
Evidence codes: IMP mutant phenotype; ISO sequence orthology

Genes annotated directly (22):
- C3 (complement component 3): ISO PMID:20510197
- Mif (macrophage migration inhibitory factor (glycosylation-inhibiting factor)): susceptibility, ISO PMID:20811626
- Tgfb1 (transforming growth factor, beta 1): ISO PMID:18411002; ISO PMID:19943923 | susceptibility, ISO PMID:19380441 | treatment, ISO PMID:34036875
- Smad3 (SMAD family member 3): treatment, ISO PMID:34036875
- Sftpd (surfactant associated protein D): susceptibility, ISO PMID:20459699
- Il13 (interleukin 13): susceptibility, ISO PMID:20811626
- Ccl17 (C-C motif chemokine ligand 17): ISO PMID:15293604
- Alox5 (arachidonate 5-lipoxygenase): ISO PMID:1886988
- Ccl22 (C-C motif chemokine ligand 22): ISO PMID:15293604
- Cblb (Cbl proto-oncogene b): susceptibility, ISO PMID:26732495
- Il1a (interleukin 1 alpha): susceptibility, ISO PMID:20811626
- Il6 (interleukin 6): treatment, ISO PMID:34036875
- C4bp (complement component 4 binding protein): ISO PMID:20510197
- Hbb-b1 (hemoglobin, beta adult major chain): severity, ISO PMID:31440097
- Zp3r (zona pellucida 3 receptor): ISO PMID:20510197
- Tnfrsf1a (tumor necrosis factor receptor superfamily, member 1a): IMP PMID:18347190
- Atm (ataxia telangiectasia mutated): susceptibility, ISO PMID:20171797
- Nos3 (nitric oxide synthase 3, endothelial cell): susceptibility, ISO PMID:20811626
- Ccn2 (cellular communication network factor 2): treatment, ISO PMID:34036875
- Vtn (vitronectin): ISO PMID:20510197
- Tnf (tumor necrosis factor): susceptibility, ISO PMID:20811626
- Il1b (interleukin 1 beta): treatment, ISO PMID:34036875

Disease: Radiation Pneumonitis
Inflammation of the lung due to harmful effects of ionizing or non-ionizing radiation.
Identifier: DOID:9008604
Synonyms: Radiation Pneumonia; Radiation Pneumonias; Radiation Pneumonitides
Parent terms: is a radiation-induced lung injury
